uroporphyrinogen-III synthase activity
Saccharomyces cerevisiae S288C, Gene Ontology annotations

Catalysis of the reaction: hydroxymethylbilane = H2O + uroporphyrinogen III.

Identifier: GO:0004852
Parent terms: is a hydro-lyase activity
Aspect: molecular function
Evidence codes: IBA biological aspect of ancestor; IEA electronic annotation; IMP mutant phenotype; ISS sequence or structural similarity; RCA reviewed computational analysis

Genes annotated directly (1):
- HEM4 (uroporphyrinogen-III synthase HEM4): enables, IMP PMID:7597845; IEA; IBA; RCA (part of tetrapyrrole biosynthetic process; occurs in cytosol; has input preuroporphyrinogen(8-); has output water; has output uroporphyrinogen III(8-)); 2 more
